# abnormal central nervous system regeneration

Organism: Mus musculus
Source: Mouse Genome Informatics, Mammalian Phenotype annotations of single-gene genotypes

anomaly in the renewal, repair, and/or regrowth of central nervous system tissue following injury or disease

Genes whose perturbation gives this phenotype (1):
- Rtn4 (reticulon 4): Rtn4<tm3.1Matl>/Rtn4<tm3.1Matl> PMID:19587271

Further genes annotated to more specific terms (10):
- Avil (advillin)
- Ptprs (protein tyrosine phosphatase receptor type S)
- Tnfrsf1b (tumor necrosis factor receptor superfamily, member 1b)
- Nos2 (nitric oxide synthase 2, inducible)
- C3 (complement component 3)
- Rtca (RNA 3'-terminal phosphate cyclase)
- Rhoq (ras homolog family member Q)
- Ptprf (protein tyrosine phosphatase receptor type F)
- Rtn4r (reticulon 4 receptor)
- Tnfrsf1a (tumor necrosis factor receptor superfamily, member 1a)

Identifier: MP:0003407
Synonyms: abnormal CNS regeneration
Parent terms: is a abnormal nervous system regeneration
Child terms with annotated genes: impaired central nervous system regeneration (5); enhanced central nervous system regeneration (6)
